# Hemodynamic instability

Organism: Homo sapiens
Source: DisGeNET, all sources
Class: Disease or Syndrome

Score below 0.1, mostly text-mined (15):
- PLAT (plasminogen activator, tissue type)
- ADM (adrenomedullin)
- ARSA (arylsulfatase A)
- CRP (C-reactive protein)
- EPO (erythropoietin)
- NR3C1 (nuclear receptor subfamily 3 group C member 1)
- IFNG (interferon gamma)
- IL6 (interleukin 6)
- POMC (proopiomelanocortin)
- SHBG (sex hormone binding globulin)
- TNF (tumor necrosis factor)
- SELENBP1 (selenium binding protein 1)
- CCHCR1 (coiled-coil alpha-helical rod protein 1)
- NBEAL1 (neurobeachin like 1)
- C20orf181 (chromosome 20 putative open reading frame 181)

UMLS: C0948268
